# mitochondrial proton-transporting ATP synthase complex binding

Organism: Bos taurus
Source: Gene Ontology annotations
Aspect: molecular function
Evidence codes: ISS sequence or structural similarity

Binding to a mitochondrial proton-transporting ATP synthase complex.

Genes annotated directly (1):
- TMEM70 (transmembrane protein 70): enables, ISS

Identifier: GO:0140260
Parent terms: is a protein-containing complex binding
